Gene list: Atherosclerosis of aorta
Species: Homo sapiens
Database: Enrichr library PheWeb 2019
Set type: genes mapped to variants associated with a trait
Resource: http://pheweb.sph.umich.edu/

Genes (20):
BCL7A C10orf90 CFAP251 DIRC3 DNAJC22 DSC3 FAM171A1 GRIA3 INTU MAT2B NYAP2 PDGFD PITX2 RBPMS RP11-307N16.6 RP11-58C22.1 RP11-723G8.2 SDK2 SPATS2 TANGO6
